Organism: Homo sapiens
Source: Harmonizome dataset GO Biological Process Annotations 2023
Set type: biological process
Association: gene-biological process associations from curated gene annotations
Measurement: association by literature curation

Genes (8):
- ADIPOQ (adiponectin, C1Q and collagen domain containing)
- ARHGAP1 (Rho GTPase activating protein 1)
- ARHGAP8 (Rho GTPase activating protein 8)
- CRYAA (crystallin alpha A)
- CRYAB (crystallin alpha B)
- INSIG1 (insulin induced gene 1)
- MRLN (myoregulin)
- PLN (phospholamban)

Gene set: negative regulation of intracellular transport
Any process that stops, prevents, or reduces the frequency, rate or extent of the directed movement of substances within cells. (Gene Ontology, GO_0032387)
Link: http://amigo.geneontology.org/amigo/term/GO_0032387
